coenzyme metabolic process (GO:0006732)
Caenorhabditis elegans, WormEnrichr library GO Biological Process AutoRIF Predicted zscore

Set type: genes predicted for the term from their co-expression with genes already linked to it

Genes (200):
adt-2, got-1.2, F54D5.7, dhs-3, itx-1, ola-1, hpd-1, daf-22, ttr-31, atn-1, gyg-1, bas-1, acer-1, tyr-1, mua-6, let-754, haf-9, acds-10, ugt-17, exc-15, spig-11, C23H3.2, gst-27, dap-3, cah-3,
C33D9.3, ampd-1, cox-15, rskn-2, pmp-4, math-26, C18B2.5, D1054.8, Y54F10AM.8, adsl-1, inx-16, eppl-1, cdh-10, pdhb-1, emb-8, ras-2, pgm-1, pgk-1, pho-1, mlc-1, acdh-9, gpd-3, acl-7, F09E5.3, alh-12,
pcp-2, Y69A2AR.18, ptr-8, tyr-6, csq-1, F55A11.6, fbp-1, cpr-5, vha-20, ifb-2, anmt-2, pcp-3, gst-26, phb-1, nkb-3, Y70G10A.3, C14H10.3, nfs-1, ace-2, mrps-27, dpy-20, sptl-1, ptr-14, ncx-1, alp-1,
far-8, tpi-1, F35F10.6, adk-1, dlst-1, cpz-2, maph-1.1, ech-5, glt-1, smp-2, F41C3.2, vha-6, srlf-32, sdha-1, vha-16, asg-2, ctsa-3.1, smd-1, vha-4, pmp-2, gdh-1, gpd-2, scav-1, pan-1, C05D12.3,
apy-1, eelo-2, mrpl-22, gta-1, gly-8, coq-1, trak-1, alh-5, best-14, col-168, bcat-1, tps-2, xdh-1, pgm-2, W10C8.5, bca-2, asb-2, C49A9.3, mxl-3, dhcr-24, bckd-1B, dhs-28, meic-1, F09B12.3, acox-1.4,
dlat-1, cyp-13A2, Y32F6A.4, tba-4, ipgm-1, act-5, pgp-3, alh-3, ZK809.8, F53B3.6, alh-6, cgr-1, cri-3, nrfl-1, ZK1321.4, ucr-2.1, gst-6, AC3.5, pmp-5, etfa-1, alh-1, got-2.2, snf-3, mct-3, gcst-1,
tald-1, R07E3.1, ges-1, K02F3.2, zig-12, gas-1, K09E2.3, W04E12.7, gst-36, cest-33, gsnl-1, Y37E3.17, acs-14, F32B5.6, fozi-1, slc-36.2, tric-1B.1, tufm-1, F44A6.5, K02D10.1, ctsa-2, ttr-18, spl-1, tdo-2, strt-10,
ZK593.3, acs-5, F56F10.1, nep-22, lbp-6, idhg-2, myrf-1, haf-4, alh-4, lev-11, sir-2.2, F40A3.6, gob-1, tmem-135, K05C4.2, col-166, C46G7.2, vha-11, elo-1, coq-8, mdh-1, B0303.11, pcp-1, nhx-2, ucr-2.2
